Relations of Homo sapiens SLC35A2 in MSigDB transcription factor motif sets, through Pathway Commons

SLC35A2 has its expression controlled by CEBPA; DBP; FOXC1; GATA1; NKX2-1; PITX2; SRF; STAT5A; STAT6.